# QUINPIROLE

Organism: Homo sapiens
Source: DGIdb

Targets (10):
- DRD2 (dopamine receptor D2): agonist; DTC, GuideToPharmacology
- DRD3 (dopamine receptor D3): agonist; DTC, GuideToPharmacology
- DRD4 (dopamine receptor D4): agonist; GuideToPharmacology
- EHMT2 (euchromatic histone lysine methyltransferase 2): DTC
- HTR1A (5-hydroxytryptamine receptor 1A): agonist; GuideToPharmacology
- HTR2A (5-hydroxytryptamine receptor 2A): agonist; GuideToPharmacology
- HTR2B (5-hydroxytryptamine receptor 2B): agonist; GuideToPharmacology
- HTR2C (5-hydroxytryptamine receptor 2C): agonist; GuideToPharmacology
- TDP1 (tyrosyl-DNA phosphodiesterase 1): DTC
- THRB (thyroid hormone receptor beta): DTC
